VAX1 (ventral anterior homeobox 1)
Homo sapiens, ChEA3 tissue library, fibroblast

Content: genes co-expressed with the factor in samples of this tissue

Co-expressed genes (300):
MTHFR, PRG2, ZBP1, GALNT9, RHBG, L3MBTL4, UPB1, TBC1D20, EEF1DP3, MTND2P24, MTCO1P53, LAG3, NPAP1P2, CD38, CCNP, APEX2, POLR3K, ZNF101, UROS, RP11-1109M24.13, PNISR, RP4-796I17.5, AC113404.1, SYT17, LAMC3,
MAGEA10, LAX1, RP11-574E24.3, BTNL9, SLC9A4, RADIL, DNAAF10, PRKCZ, KCNT1, FYB2, MGC2752, NEDD8-MDP1, HES2, NAP1L6P, NICN1, RP11-820K3.3, DOCK8-AS1, SPMIP8, SLC25A41, DGCR8, ZNF587B, WDR59, RP11-58E21.1, HEATR4, BIVM,
ADGRF2P, HNF4G, HGSNAT, GPR132, GIMAP2, SLC37A3, EFCAB5, COQ4, CTD-2528L19.3, CLDN19, PDHX, POLR2M, LILRA2, SLAMF6, PSMB7, TMEM116, ZNF704, PHF12, RP11-542C16.2, STKLD1, SLC19A4P, GSDMA, SLC3A1, SVOP, ZNF577,
PCDH11Y, KREMEN1, RP11-209M4.1, OLA1P2, ANG, ZNF575, TBX19, FHIP2A, ZBTB8B, PLA2G6, GOLGA8B, SERBP1P1, CNGA1, C19orf25, SPG7, GPR65, RUSC1, LRTM2, OR10V3P, MILR1, F8A1, GEMIN6, FANCE, PEX16, KLB,
ERICH3, TESC, NMNAT1, UNGP1, SLC35G5, WDR7, AGPAT4, FBXO46, DNAH17, CCZ1B, KCNAB3, EIF1AD, RP11-791G16.2, STEEP1, RPSAP36, PLA2G2C, CASQ1, C6orf141, EXPH5, PADI4, TOX3, PTK6, BRCA1, MALSU1, DHFR2,
MED31, KCTD9P2, BICRA, PCDHA9, SH2D3A, NIBAN3, PLEKHG3, ZNF670-ZNF695, CCDC30, APOBEC3A, CRYGS, NDUFS6, NUDT6, TMC7, MYO18A, OR7E39P, KLF5, RP5-1068B5.1, SSX5, OR7E43P, PALM, PFKFB1, ATP2B2, DENND4C, AD000671.6,
NME6, XRN2, CLNK, NBPF11, HSPD1P6, NUFIP1, ACSBG1, HOATZ, MAST1, CDKL5, CEP135, CCDC122, EXOC3L4, KIAA1614, RPS24P8, RBM3, MC2R, MRPL48, CYP8B1, SIN3B, SLA2, NLRP8, IQANK1, EPHA10, RP11-244F12.1,
PLEKHH1, KCTD19, RP11-428G5.7, TAC4, DAPL1, PIAS1, WDR73, KIR3DX1, OCLN, SLC9B1, PLA2G4E, LPAR3, QTRT1, ARHGAP42P5, ELAVL2, RP11-331G2.6, SCN3B, RSU1P2, OR7E94P, RP11-346D6.4, CRACR2A, SDE2, BCAM, CAPNS2, MIA2,
KCNG4, RP3-393P12.1, EXO5, CTD-2192J16.17, SKP1P1, CDC20B, RP11-1109M24.14, KCNH6, LRG1, LDHBP1, RP11-809N15.3, PRMT8, CFAP418, AC129778.2, ATP5MF, HRK, RP11-570L14.1, RPL31P2, MAX, CEP43, PRKN, ZNF764, PRKXP1, C5AR1, STX8,
SNRK, TUBB4A, C19orf47, CEACAM8, MSRB2, MTRFR, GRM6, RP13-383K5.4, ZNF154, MRPS31P5, FHIT, LRRC25, RPL26P19, RSPO1, AARD, UBAP1L, RP11-52B19.10, UBE2L5, LMX1B, DNAH2, MED15P9, RHOXF2B, CDH7, GSTM1, RP11-758N13.3,
RPL21P122, CYP4F11, APELA, H3P16, PNPLA2, CCDC28A-AS1, ADGRD2, GRIN3B, ETFA, ATP6V0D2, B3GALT5, SRL, SLC47A1, GSTT4, CYP17A1, ZNF232, SUN3, KLHL8, MANSC1, TBX6, LSAMP, ASCC3, KLHL26, BHMT2, ICAM2,
RAD1, EMP2, KCTD9P4, CC2D1A, SNX29P2, PXMP4, AP003068.18, TTBK2, ARHGAP42P4, BCDIN3D, RBFOX3, SPN, BORCS7, TARS2, PPARA, RP11-451G4.2, GOLGA8R, MYL10, SH3GL1, TMPRSS11BNL, UBTFL9, CLN3, KCNK10, ZNF829, AUNIP
